Organism: Homo sapiens
Source: Enrichr library DepMap WG CRISPR Screens Broad CellLines 2019
Set type: genes whose CRISPR knockout reduces the fitness of a cancer cell line
Resource: https://depmap.org/

Genes (302):
AAAS, ABCG1, ABT1, ACD, ADAR, ADNP, AGRN, AHCYL1, AP1G2, APC, API5, ARID2, ARID4B, ASF1B, ASH1L, ASH2L, ATP5F1A, ATP5MG, ATP5PB, ATP5PF, ATP6V0D1, ATXN10, ATXN7L3, BAK1, BCAN,
BET1, BRD2, BRD8, BRPF1, C16orf86, C17orf58, C3orf38, C6orf15, C8orf33, CBLN1, CCNC, CCNE1, CCSAP, CDCA3, CDK12, CDKAL1, CDYL, CENPP, CEP68, CEPT1, CHAMP1, CHRND, CHRNG, CKS1B, CLK2,
CLPS, CNEP1R1, COA5, COG6, COPS9, COX6A1, COXFA4, CPAMD8, CRAMP1, CS, CSDE1, CSNK2A1, CTNNB1, CUL7, CWC25, CYP4F11, DACH1, DCDC2, DDI2, DDRGK1, DDX17, DDX19B, DDX39B, DET1, DGCR6L,
DHX38, DMKN, DNAJA1, DNAJC19, DNM1, DNMT1, DPPA2, DPY30, E2F3, ECT2L, EEF1E1, EID2, EIF3J, EIF4EBP1, ELOF1, ELOVL2, EP300, EXOC2, FABP5, FAM193B, FAM229A, FDFT1, FEM1A, FETUB, FIG4,
FKBP8, FLOT1, FSAF1, GAB2, GLRX3, GPR179, GTF2F1, H1-1, H1-2, H1-4, H2AC11, H2AC7, H2BC10, H2BC12, H2BC15, H2BC18, H2BC3, H2BC5, H3-3B, H3-5, H3C1, H3C2, H3C6, H4C1, H4C12,
H4C2, H4C3, H4C4, H4C5, HAX1, HRAS, IER3, IFNLR1, ILK, IRF2BP2, ITGAV, ITGB5, KIF18B, KLF5, KLHDC8A, KMT2A, KMT2D, KRAS, KRT17, KRTAP10-1, KRTAP4-7, KRTAP9-4, LCN10, LIN52, LIN54,
LINC02875, LRWD1, LST1, LTB4R2, LTBP3, LYPD2, MAEA, MAN1A2, MAPKAP1, MAST3, MCRS1, MDC1, MECOM, MED15, MED31, MEMO1, MEN1, MEX3A, MGAT1, MIMS1, MINDY2, MOK, MPND, MSL1, MT2A,
MTRNR2L1, MXRA7, MZF1, NAGLU, NCOA4, NFYA, NGLY1, NSRP1, NT5C, NUP50, NXT1, OGFR, OLFM4, OPA1, OR10C1, OR1E2, OR2A1, OSBP, OXA1L, PABIR1, PALM, PARD3, PARD6B, PAX8, PCNX3,
PDCL, PDE12, PDS5B, PEF1, PHF23, PI4KB, PIGH, PIP5K1A, PLAA, PLEKHN1, POLE3, POLQ, PPP1R14B, PRP4K, PRPF39, PRR22, PRSS50, PSAT1, PUM1, PXN, RANBP3, RANBP9, RBX1, REXO2, RFC1,
RFFL, RGPD2, RHEB, RHOA, RHPN1, RIF1, RNASEH2A, RPL13A, RPL35A, RPS10, RPUSD3, RREB1, RTN2, SAP130, SDF2L1, SDHAF1, SETD1B, SGPP1, SHARPIN, SLBP, SLC1A5, SLC25A28, SLC35G6, SLC39A10, SLMAP,
SLTM, SLX9, SMARCA4, SMARCA5, SMUG1, SNAP29, SOCS3, SPAG5, SPTSSA, SRD5A3, SSH2, ST20, STT3B, SUDS3, TBP, TEPSIN, TFAP2A, TFG, TIGD1, TMED10, TMEM127, TMEM41B, TMEM97, TNFRSF12A, TRAPPC2L,
TREML2, TRNP1, TSC22D2, TTBK1, TTF1, TULP1, TWF1, UBB, UBE2J2, UBE2Q1, UCN, UPF3A, UQCC2, USE1, USP14, UTP6, VAC14, VPS16, VPS52, YPEL1, ZC3H3, ZC3HC1, ZMIZ1, ZNF155, ZNF33B,
ZNF551, ZNF696

Gene list: Kuramochi
